Gene set: Increased Pulmonary Respiratory Rate (MP:0005573)
Species: Mus musculus
Database: Enrichr library KOMP2 Mouse Phenotypes 2022
Set type: genes associated with a phenotype
Resource: https://www.mousephenotype.org/

Genes (14):
Aldoc Bach2 Csnk1g2 Decr2 Eef2kmt Epc2 Mpig6b Parp12 Pfn4 Phpt1 Rxfp2 Syt17 Taar6 Thpo
